Organism: Danio rerio
Source: ZFIN single-gene phenotypes, by affected structure or process
Aspect: molecular function

Genes whose perturbation gives this phenotype (1):
- ciao3 (cytosolic iron-sulfur assembly component 3): (decreased efficacy) narfl<ihb166/ihb166> ZDB-PUB-191106-7; (decreased efficacy) narfl<ihb379/ihb379> ZDB-PUB-191106-7

Phenotype: glutathione synthase activity
Catalysis of the reaction: L-gamma-glutamyl-L-cysteine + ATP + glycine = ADP + glutathione + 2 H+ + phosphate.
Identifier: GO:0004363
Parent terms: is a acid-amino acid ligase activity; is a non-ribosomal peptide synthetase activity
